# N-methyltransferase activity

Organism: Macaca mulatta
Source: Gene Ontology annotations
Aspect: molecular function
Evidence codes: IBA biological aspect of ancestor; IEA electronic annotation

Catalysis of the transfer of a methyl group to the nitrogen atom of an acceptor molecule.

Genes annotated directly (1):
- INMT (indolethylamine N-methyltransferase): enables, IBA

Genes annotated directly: enables, IEA (7):
HEMK1, HNMT, LOC703857, METTL5, PRMT1, SETD3, THUMPD3

Further genes annotated to more specific terms (89):
- A0A1D5RB22
- ALG9 (ALG9 alpha-1,2-mannosyltransferase)
- ANTKMT (adenine nucleotide translocase lysine methyltransferase)
- ASH1L (ASH1 like histone lysine methyltransferase)
- ATPSCKMT (ATP synthase c subunit lysine N-methyltransferase)
- CAMKMT (calmodulin-lysine N-methyltransferase)
- CARM1 (coactivator associated arginine methyltransferase 1)
- CARNMT1 (carnosine N-methyltransferase 1)
- CSKMT (citrate synthase lysine methyltransferase)
- DIMT1 (DIM1 rRNA methyltransferase and ribosome maturation factor)
- DOT1L (DOT1 like histone lysine methyltransferase)
- EEF1AKMT1 (EEF1A lysine methyltransferase 1)
- EEF1AKMT2 (EEF1A lysine methyltransferase 2)
- EEF1AKMT3 (EEF1A lysine methyltransferase 3)
- EEF2KMT (eukaryotic elongation factor 2 lysine methyltransferase)
- EHMT1 (euchromatic histone lysine methyltransferase 1)
- EHMT2 (euchromatic histone lysine methyltransferase 2)
- ETFBKMT (electron transfer flavoprotein subunit beta lysine methyltransferase)
- EZH1 (enhancer of zeste 1 polycomb repressive complex 2 subunit)
- EZH2 (enhancer of zeste 2 polycomb repressive complex 2 subunit)
- FBL (fibrillarin)
- FBLL1 (fibrillarin like 1)
- FBXO11 (F-box protein 11)
- FDXACB1 (ferredoxin-fold anticodon binding domain containing 1)
- GNMT (glycine N-methyltransferase)
- HEMK2 (HemK methyltransferase 2, ETF1 glutamine and histone H4 lysine)
- JARID2 (jumonji and AT-rich interaction domain containing 2)
- KMT2A (lysine methyltransferase 2A)
- KMT2B (lysine methyltransferase 2B)
- KMT2C (lysine methyltransferase 2C)
- KMT2D (lysine methyltransferase 2D)
- KMT5A (lysine methyltransferase 5A)
- KMT5B (lysine methyltransferase 5B)
- KMT5C (lysine methyltransferase 5C)
- METTL13 (methyltransferase 13, eEF1A N-terminus and K55)
- METTL15 (methyltransferase like 15)
- METTL18 (methyltransferase 18, RPL3 N3(tau)-histidine)
- METTL21A (methyltransferase 21A, HSPA lysine)
- METTL21C (methyltransferase 21C, AARS1 lysine)
- METTL22 (methyltransferase 22, Kin17 lysine)
- METTL23 (methyltransferase like 23)
- METTL25B (methyltransferase like 25B)
- METTL9 (methyltransferase 9, His-X-His N1(pi)-histidine)
- NDUFAF7 (NADH:ubiquinone oxidoreductase complex assembly factor 7)
- NNMT (nicotinamide N-methyltransferase)
- NSD1 (nuclear receptor binding SET domain protein 1)
- NSD2 (nuclear receptor binding SET domain protein 2)
- NSD3 (nuclear receptor binding SET domain protein 3)
- PEMT (phosphatidylethanolamine N-methyltransferase)
- PNMT (phenylethanolamine N-methyltransferase)
- PRDM16 (PR/SET domain 16)
- PRDM2 (PR/SET domain 2)
- PRDM6 (PR/SET domain 6)
- PRDM8 (PR/SET domain 8)
- PRDM9 (PR/SET domain 9)
- PRMT2 (protein arginine methyltransferase 2)
- PRMT3 (protein arginine methyltransferase 3)
- PRMT5 (protein arginine methyltransferase 5)
- PRMT6 (protein arginine methyltransferase 6)
- PRMT7 (protein arginine methyltransferase 7)
- PRMT8 (protein arginine methyltransferase 8)
- PRMT9 (protein arginine methyltransferase 9)
- RNMT (RNA guanine-7 methyltransferase)
- SETBP1 (SET binding protein 1)
- SETD1A (SET domain containing 1A, histone lysine methyltransferase)
- SETD1B (SET domain containing 1B, histone lysine methyltransferase)
- SETD2 (SET domain containing 2, histone lysine methyltransferase)
- SETD4 (SET domain containing 4)
- SETD5 (SET domain containing 5)
- SETD6 (SET domain containing 6, protein lysine methyltransferase)
- SETD7 (SET domain containing 7, histone lysine methyltransferase)
- SETDB1 (SET domain bifurcated histone lysine methyltransferase 1)
- SETDB2 (SET domain bifurcated histone lysine methyltransferase 2)
- SETMAR (SET domain and mariner transposase fusion gene)
- SMYD1 (SET and MYND domain containing 1)
- SMYD2 (SET and MYND domain containing 2)
- SMYD3 (SET and MYND domain containing 3)
- SMYD4 (SET and MYND domain containing 4)
- SMYD5 (SMYD family member 5)
- SUV39H1 (SUV39H1 histone lysine methyltransferase)
- SUV39H2 (SUV39H2 histone lysine methyltransferase)
- TFB1M (transcription factor B1, mitochondrial)
- TFB2M (transcription factor B2, mitochondrial)
- TP53BP1 (tumor protein p53 binding protein 1)
- TRMT1 (tRNA methyltransferase 1)
- TRMT11 (tRNA methyltransferase 11 homolog)
- TRMT1L (tRNA methyltransferase 1 like)
- VCPKMT (valosin containing protein lysine methyltransferase)
- ZCCHC4 (zinc finger CCHC-type containing 4)

Identifier: GO:0008170
Parent terms: is a methyltransferase activity
Child terms with annotated genes: rRNA (adenine-N6,N6-)-dimethyltransferase activity (4); phosphatidyl-N-methylethanolamine N-methyltransferase activity (1); mRNA 5'-cap (guanine-N7-)-methyltransferase activity (1); phenylethanolamine N-methyltransferase activity (1); phosphatidylethanolamine N-methyltransferase activity (1); nicotinamide N-methyltransferase activity (1); rRNA (adenine-N6-)-methyltransferase activity (3); arginine N-methyltransferase activity (13); lysine N-methyltransferase activity (57); glycine N-methyltransferase activity (1); protein-L-histidine N-tele-methyltransferase activity (2); protein-glutamine N-methyltransferase activity (4); histamine N-methyltransferase activity (2); rRNA (uridine-N3-)-methyltransferase activity (2); rRNA (cytosine-N4-)-methyltransferase activity (1); protein-L-histidine N-pros-methyltransferase activity (2); tRNA (guanine(10)-N2)-methyltransferase activity (1); tRNA (guanine(26)-N2)-dimethyltransferase activity (1); tRNA (guanine(6)-N2)-methyltransferase activity (1); tRNA (guanine(7)-N2)-methyltransferase activity (1); tRNA (guanine(27)-N2)-dimethyltransferase activity (1)
